# B cell, Prostate, Prostate Cancer

Organism: Homo sapiens
Source: CellMarker 2.0
Tissue: Prostate
Condition: Prostate Cancer

Marker genes (5):
- BLNK (B cell linker): experiment (PMID 35322584)
- CD19 (CD19 molecule): experiment (PMID 35322584)
- CD79A (CD79a molecule): experiment (PMID 35322584)
- CD79B (CD79b molecule): experiment (PMID 35322584)
- MS4A1 (membrane spanning 4-domains A1): experiment (PMID 33658518, 35322584)

Cell Ontology: CL:0000236
Papers: Inter- and intra-tumor heterogeneity of metastatic prostate cancer determined by digital spatial gene expression profiling. Nature communications 2021 (PMID 33658518) | Single-Cell RNA-seq Reveals a Developmental Hierarchy Super-Imposed Over Subclonal Evolution in the Cellular Ecosystem of Prostate Cancer. Advanced science (Weinheim, Baden-Wurttemberg, Germany) 2022 (PMID 35322584)
